Organism: Rattus norvegicus
Source: Rat Genome Database disease ontology annotations
Evidence codes: ISO sequence orthology

Genes annotated directly (1):
- Gata4 (GATA binding protein 4): ISO from OMIM; ISO from ClinVar PMID:12845333

Disease: atrioventricular septal defect 4
An atrioventricular septal defect that has material basis in heterozygous mutation in the GATA4 gene on chromosome 8p23.1.
Identifier: DOID:0061397
Synonyms: AVCD4; AVSD4
Parent terms: is a atrioventricular septal defect
